Monocarboxylic Acid Transport (GO:0015718)
Homo sapiens, Enrichr library GO Biological Process 2026

Set type: genes annotated to a Gene Ontology biological process
Resource: http://www.geneontology.org/

Genes (83):
- ABCB11 (ATP binding cassette subfamily B member 11)
- ABCB4 (ATP binding cassette subfamily B member 4)
- ABCC11 (ATP binding cassette subfamily C member 11)
- ABCC2 (ATP binding cassette subfamily C member 2)
- ABCC3 (ATP binding cassette subfamily C member 3)
- ABCC4 (ATP binding cassette subfamily C member 4 (PEL blood group))
- ABCD3 (ATP binding cassette subfamily D member 3)
- ABCG2 (ATP binding cassette subfamily G member 2 (JR blood group))
- ACSL1 (acyl-CoA synthetase long chain family member 1)
- AKR1C1 (aldo-keto reductase family 1 member C1)
- AKR1C4 (aldo-keto reductase family 1 member C4)
- ATP8B1 (ATPase phospholipid transporting 8B1)
- CD36 (CD36 molecule (CD36 blood group))
- CEACAM1 (CEA cell adhesion molecule 1)
- CRABP1 (cellular retinoic acid binding protein 1)
- CRABP2 (cellular retinoic acid binding protein 2)
- FABP1 (fatty acid binding protein 1)
- FABP12 (fatty acid binding protein 12)
- FABP2 (fatty acid binding protein 2)
- FABP4 (fatty acid binding protein 4)
- FABP5 (fatty acid binding protein 5)
- FABP6 (fatty acid binding protein 6)
- FABP7 (fatty acid binding protein 7)
- GOT2 (glutamic-oxaloacetic transaminase 2)
- LYN (LYN proto-oncogene, Src family tyrosine kinase)
- LYPLA1 (lysophospholipase 1)
- MFSD2A (MFSD2 lysolipid transporter A, lysophospholipid)
- NCOA1 (nuclear receptor coactivator 1)
- NCOA2 (nuclear receptor coactivator 2)
- NHERF1 (NHERF family PDZ scaffold protein 1)
- NR1H4 (nuclear receptor subfamily 1 group H member 4)
- PMP2 (peripheral myelin protein 2)
- PPARD (peroxisome proliferator activated receptor delta)
- RBP1 (retinol binding protein 1)
- RBP2 (retinol binding protein 2)
- RBP5 (retinol binding protein 5)
- RBP7 (retinol binding protein 7)
- RXRA (retinoid X receptor alpha)
- SLC10A1 (solute carrier family 10 member 1)
- SLC10A2 (solute carrier family 10 member 2)
- SLC10A3 (solute carrier family 10 member 3)
- SLC10A4 (solute carrier family 10 member 4)
- SLC10A5 (solute carrier family 10 member 5)
- SLC10A6 (solute carrier family 10 member 6)
- SLC16A1 (solute carrier family 16 member 1)
- SLC16A12 (solute carrier family 16 member 12)
- SLC16A2 (solute carrier family 16 member 2)
- SLC16A3 (solute carrier family 16 member 3)
- SLC16A4 (solute carrier family 16 member 4)
- SLC16A5 (solute carrier family 16 member 5)
- SLC16A6 (solute carrier family 16 member 6)
- SLC16A8 (solute carrier family 16 member 8)
- SLC16A9 (solute carrier family 16 member 9)
- SLC22A13 (solute carrier family 22 member 13)
- SLC25A17 (solute carrier family 25 member 17)
- SLC26A6 (solute carrier family 26 member 6)
- SLC27A1 (solute carrier family 27 member 1)
- SLC27A3 (solute carrier family 27 member 3)
- SLC27A4 (solute carrier family 27 member 4)
- SLC27A5 (solute carrier family 27 member 5)
- SLC44A1 (solute carrier family 44 member 1)
- SLC44A2 (solute carrier family 44 member 2 (CTL2 blood group))
- SLC44A3 (solute carrier family 44 member 3)
- SLC44A4 (solute carrier family 44 member 4)
- SLC44A5 (solute carrier family 44 member 5)
- SLC51A (solute carrier family 51 member A)
- SLC51B (SLC51 subunit beta)
- SLC5A12 (solute carrier family 5 member 12)
- SLC5A6 (solute carrier family 5 member 6)
- SLC5A7 (solute carrier family 5 member 7)
- SLC5A8 (solute carrier family 5 member 8)
- SLC6A11 (solute carrier family 6 member 11)
- SLC6A12 (solute carrier family 6 member 12)
- SLC6A13 (solute carrier family 6 member 13)
- SLC6A8 (solute carrier family 6 member 8)
- SLCO1A2 (solute carrier organic anion transporter family member 1A2)
- SLCO1B1 (solute carrier organic anion transporter family member 1B1)
- SLCO1B3 (solute carrier organic anion transporter family member 1B3)
- SLCO1B3-SLCO1B7 (SLCO1B3-SLCO1B7 readthrough)
- SLCO1C1 (solute carrier organic anion transporter family member 1C1)
- STARD5 (StAR related lipid transfer domain containing 5)
- TSPO2 (translocator protein 2)
- UGT1A3 (UDP glucuronosyltransferase family 1 member A3)
